GO term: DNA synthesis involved in DNA repair
Species: Drosophila melanogaster
Database: Gene Ontology annotations
Description: Synthesis of DNA that proceeds from the broken 3' single-strand DNA end and uses the homologous intact duplex as the template.
Identifier: GO:0000731
Parent terms: is a DNA biosynthetic process; part of DNA repair
Child terms with annotated genes: meiotic DNA repair synthesis (3); DNA synthesis involved in double-strand break repair via homologous recombination (5)
Aspect: biological process
Evidence codes: IBA biological aspect of ancestor; IDA direct assay; IMP mutant phenotype

Genes annotated directly (4):
- Blm (Bloom syndrome helicase): involved in, IMP PMID:12522255
- PolA1 (DNA polymerase alpha subunit 1): involved in, IBA
- PolQ (DNA polymerase theta): involved in, IMP PMID:20617203; IDA PMID:28542210
- PolZ1 (DNA polymerase zeta subunit 1): involved in, IDA PMID:16507570

Further genes annotated to more specific terms (5):
Brca2, CycG, okr, PolD3, Rev1
